triglyceride-rich lipoprotein particle remodeling
Macaca mulatta, Gene Ontology annotations

The acquisition, loss or modification of a protein or lipid within a triglyceride-rich lipoprotein particle, including the hydrolysis of triglyceride by lipoprotein lipase, with the subsequent loss of free fatty acid, and the transfer of cholesterol esters to a triglyceride-rich lipoprotein particle by cholesteryl ester transfer protein (CETP), with the simultaneous transfer of triglyceride from a triglyceride-rich lipoprotein particle.

Identifier: GO:0034370
Synonyms: triacylglycerol-rich lipoprotein particle remodeling; triacylglycerol-rich lipoprotein particle remodelling; triglyceride-rich lipoprotein particle remodelling
Parent terms: is a plasma lipoprotein particle remodeling
Child terms with annotated genes: chylomicron remodeling (3); very-low-density lipoprotein particle remodeling (7)
Aspect: biological process
Evidence codes: IEA electronic annotation

Genes annotated directly (1):
- APOA2 (apolipoprotein A2): involved in, IEA

Further genes annotated to more specific terms (7):
APOA4, APOE, APOH, CETP, LCAT, LIPC, LPL
